# ephrin receptor binding

Organism: Gallus gallus
Source: Gene Ontology annotations
Aspect: molecular function
Evidence codes: IBA biological aspect of ancestor; IEA electronic annotation; ISS sequence or structural similarity

Binding to an ephrin receptor.

Genes annotated directly (6):
- ANKS1A (ankyrin repeat and sterile alpha motif domain containing 1A): enables, IBA; IEA
- ANKS1B (ankyrin repeat and sterile alpha motif domain containing 1B): enables, IBA
- CHN1 (chimerin 1): enables, IBA; IEA
- EFNA2 (ephrin A2): enables, IEA; IBA
- EFNA5 (ephrin A5): enables, IEA; IBA; ISS
- EFNB1 (ephrin B1): enables, IEA; IBA

Genes annotated directly: enables, IEA (11):
- NGEF (neuronal guanine nucleotide exchange factor)
- ABL1 (ABL proto-oncogene 1, non-receptor tyrosine kinase)
- PTPN1 (protein tyrosine phosphatase non-receptor type 1)
- SRC (SRC proto-oncogene, non-receptor tyrosine kinase)
- GRB2 (growth factor receptor bound protein 2)
- AQP1 (aquaporin 1)
- FYN (FYN proto-oncogene, Src family tyrosine kinase)
- CBL (Cbl proto-oncogene)
- SIPA1L1 (signal induced proliferation associated 1 like 1)
- SHC1 (SHC adaptor protein 1)
- EFNB2 (ephrin B2)

Identifier: GO:0046875
Synonyms: Eph receptor binding
Parent terms: is a signaling receptor binding
